Organism: Homo sapiens
Source: Harmonizome dataset Achilles Cell Line Gene Essentiality Profiles
Set type: cell line
Association: gene-cell line associations by sensitivity of cell line to gene knockdown
Measurement: relative cell proliferation

Increased fitness (106):
PLD6, PLK4, GPR132, HMGCS1, NR3C2, ISCU, MDM4, LYAR, SLC10A6, NUP155, SLC9A5, TAS1R2, ZNF148, SAG, ANKRD29, POLR2B, EED, ATP5F1C, DPYS, ADAMTS13, TFG, KYNU, LHB, SNX1, PRKX,
LOC390877, BCL2L11, NR2E1, TSSK3, RHAG, CRYBB2, TAS2R31, USP5, ZNF32, OVCA2, RDH10, CCT2, M6PR, BCL2L2-PABPN1, PAFAH1B1, CNGA2, TRPC3, SGIP1, PPP1CB, GJA1, SNW1, CHST10, CDKL1, MYOC, PRSS48,
DPP8, KRT18, HPS6, ZNF613, MAST4, SIRT3, RABIF, MAFF, ZNF358, F9, HSPE1-MOB4, NAMPT, RTEL1-TNFRSF6B, ZNF43, ARPC2, TRAT1, NOXA1, SCYL3, CACNG4, PDCL3, SPCS2, ADAM28, SHC1, ARSL, UBC,
PIAS3, RAPGEF1, DHRS4L1, STYX, ILF2, MITF, ZFP64, KCNB2, EIF4B, RIT1, ZNF200, FETUB, NANP, STX12, ERVW-1, MBD2, TRIP11, TBX5, ARHGAP17, HAND2, NFKBIB, ADGRE5, SLC18A2, FXYD1, TNFRSF13C,
NT5C1B-RDH14, HYOU1, PTH2R, DEFA3, SLC26A3, GEN1

Decreased fitness (89):
NTSR2 PBX1 CBX6 NME1 DUSP18 FGF13 NF1 AGPAT5 COX7B2 ECEL1 ZNF584 TIMM8A NTRK1 CPM ABCC5 PZP RSPH1 BCLAF3 GTPBP1 LOC729739 GSS TLR5 SLC26A6 SARS1 PECAM1
PPA1 KAT5 PRDM5 RPP38 TEX30 EML2 NAA20 FKBP1A STIL PKD2L1 POFUT2 KRT28 SYT1 ANOS1 PPM1D SEMA3D TRIP10 PLSCR4 ZKSCAN4 HLA-DRB3 MASTL RRAGB UGCG ERG ATXN3
ENSA DPEP2 FOXE3 DDX21 RPS6KB1 UBE2D1 SRGAP3 NEK5 CCNE2 MUSK CELSR1 SNRNP200 TM9SF2 IRX3 HRG KDM5D HCFC2 PRKAA1 TAS2R45 NR6A1 ROGDI IDI1 RPS25 ZNF688 STK3
MBIP ZNF468 GJA9-MYCBP SLC25A4 SPHK1 GIPR CHST1 SLC6A16 FZD8 UBE2I S1PR5 CNTFR KRT13 PLPPR2

Gene set: KYSE510
disease: carcinoma, squamous cell (Cell Line Ontology, CLO_0007135)
